Set: growth factor activity (GO:0008083)
Species: Drosophila melanogaster
Database: FlyEnrichr library GO Molecular Function 2018
Set type: genes annotated to a Gene Ontology molecular function

Genes (12):
- Adgf-A (Adenosine deaminase-related growth factor A)
- Adgf-A2 (Adenosine deaminase-related growth factor A2)
- Adgf-B (Adenosine deaminase-related growth factor B)
- Adgf-C (Adenosine deaminase-related growth factor C)
- Adgf-D (Adenosine deaminase-related growth factor D)
- Adgf-E (Adenosine deaminase-related growth factor E)
- NT1 (Neurotrophin 1)
- spz (spatzle)
- spz3 (spatzle 3)
- spz4 (spatzle 4)
- spz5 (spatzle 5)
- spz6 (spatzle 6)
